GO term: microtubule bundle formation
Species: Gallus gallus
Database: Gene Ontology annotations
Description: A process that results in a parallel arrangement of microtubules.
Identifier: GO:0001578
Synonyms: microtubule bundling
Parent terms: is a microtubule cytoskeleton organization
Child terms with annotated genes: axoneme assembly (66)
Aspect: biological process
Evidence codes: IBA biological aspect of ancestor; IEA electronic annotation; ISS sequence or structural similarity

Genes annotated directly (4):
- AAAS (aladin WD repeat nucleoporin): involved in, IBA; IEA
- CDK5RAP2 (CDK5 regulatory subunit associated protein 2): involved in, IBA; IEA
- CHP1 (calcineurin like EF-hand protein 1): involved in, ISS
- SPAST (spastin): involved in, ISS; IEA

Genes annotated directly: involved in, IBA (8):
- GAS2L2 (growth arrest specific 2 like 2)
- MTCL1 (microtubule crosslinking factor 1)
- TPPP2 (tubulin polymerization promoting protein family member 2)
- NCKAP5 (NCK associated protein 5)
- CCSER2 (coiled-coil serine rich protein 2)
- TPPP3 (tubulin polymerization promoting protein family member 3)
- NAV1 (neuron navigator 1)
- TTLL6 (tubulin tyrosine ligase like 6)

Genes annotated directly: involved in, IEA (6):
- CAPN6 (calpain 6)
- CCDC66 (coiled-coil domain containing 66)
- MAP1S (microtubule associated protein 1S)
- MAPRE1 (microtubule associated protein RP/EB family member 1)
- NUMA1 (nuclear mitotic apparatus protein 1)
- PLK1 (polo like kinase 1)

Further genes annotated to more specific terms (66):
A0A8V0YC42, ARMC2, C1HXORF59, CCDC103, CCDC146, CCDC39, CCDC40, CCDC63, CCDC65, CEP131, CFAP20, CFAP206, CFAP43, CFAP44, CFAP58, CFAP65, CFAP97D1, DAW1, DCX, DNAAF1, DNAAF2, DNAAF5, DNAH1, DNAH12, DNAH17,
DNAH3, DNAH5L, DNAH7, DNAH8, DNAI1, DNAI2, DNAJB13, DNAL1, DRC1, DRC7, FOXJ1, GAS8, HYDIN, IQCG, JHY, LOC107049033, LRGUK, LRRC23, LRRC6, LRRIQ1, MAATS1, MEIG1, MNS1, PIERCE1, PIH1D3,
RSG1, RSPH1, RSPH9, SPACA9, SPAG16, SPAG17, SPEF2, STK36, TPGS1, TTC12, TTLL1, TTLL5, WDR63, WDR78, ZMYND10, ZMYND12
